CDK4 (cyclin dependent kinase 4)
Homo sapiens, TransmiR v3, literature

Activated microRNAs (2):
- hsa-mir-146b: PMID 24163379
- hsa-mir-141: PMID 24163379
